# TG(18:0/24:1(15Z)/22:6(4Z,7Z,10Z,13Z,16Z,19Z))

Organism: Homo sapiens
Source: Harmonizome dataset HMDB Metabolites of Enzymes
Set type: metabolite
Association: protein-metabolite associations by manual literature curation
Measurement: association by literature curation

Genes (34):
APOA1 APOA4 APOA5 APOB APOC3 APOE CD36 CEL CES1 CETP CPT1A CPT1B CPT2 DGAT1 DGAT2 LIPA LIPC LIPE LIPF LIPG LPL MGLL MOGAT1 MOGAT2 MOGAT3
MTTP P4HB PLB1 PNLIP PNLIPRP1 PNLIPRP2 PNPLA3 PNPLA4 SLC27A1

Link: http://www.hmdb.ca/metabolites/HMDB45071
